Phenotype: abnormal circulating mineral level
Species: Mus musculus
Database: Mouse Genome Informatics, Mammalian Phenotype annotations of single-gene genotypes
Description: any anomaly in the concentration in the blood of any naturally occurring, homogeneous inorganic solid substance having a definite chemical composition and highly ordered atomic arrangement that is required for growth and survival
Identifier: MP:0006357
Parent terms: is a abnormal mineral level; is a abnormal blood homeostasis
Child terms with annotated genes: abnormal circulating calcium level (332); abnormal circulating phosphate level (284); abnormal circulating magnesium level (49); abnormal circulating sodium level (199); abnormal circulating potassium level (167); abnormal circulating sulfate level (2); abnormal circulating iron level (169); abnormal circulating copper level (7); increased circulating mineral level (631); decreased circulating mineral level (410); abnormal circulating manganese level (1)
Further genes annotated only to more specific terms: 1000

Genes whose perturbation gives this phenotype (8):
- Bbs4 (Bardet-Biedl syndrome 4): Bbs4<Gt1Nk>/Bbs4<Gt1Nk> PMID:16794820
- Chd7 (chromodomain helicase DNA binding protein 7): Chd7<Whi>/Chd7<+> PMID:36232804
- cri (cribriform degeneration): cri/cri
- Enpp1 (ectonucleotide pyrophosphatase/phosphodiesterase 1): Enpp1<asj-2J>/Enpp1<asj-2J> PMID:25479107
- Foxp2 (forkhead box P2): Foxp2<tm2.2Woen>/Foxp2<+> PMID:19490899
- Kl (klotho): Kl<kl>/Kl<kl> PMID:9363890
- Lrp2 (low density lipoprotein receptor-related protein 2): Lrp2<m267Asp>/Lrp2<m267Asp> PMID:20653565
- Slco1b2 (solute carrier organic anion transporter family, member 1b2): Slco1b2<tm1Cdk>/Slco1b2<tm1Cdk> PMID:18296417
